Organism: Homo sapiens
Source: Harmonizome dataset DisGeNET Gene-Disease Associations
Set type: disease
Association: gene-disease associations curated from genetic association studies
Measurement: genetic association by data aggregation from genome-wide association and other genetic association studies

Genes (11):
CA2, CD163, CD68, CSF1R, CTSK, MMP2, MMP9, PCNA, PECAM1, SH3BP2, SPP1

Gene set: Granuloma, Giant Cell Reparative
Link: https://www.disgenet.org/browser/0/1/0/C0162375
